# helper T cell enhancement of adaptive immune response

Organism: Gallus gallus
Source: Gene Ontology annotations
Aspect: biological process
Evidence codes: IBA biological aspect of ancestor

Positive regulation of an adaptive immune response mediated via cytokine production by helper T cell.

Genes annotated directly (1):
- CD4 (CD4 molecule): involved in, IBA

Identifier: GO:0035397
Synonyms: provision of T cell help
Parent terms: is a positive regulation of adaptive immune response based on somatic recombination of immune receptors built from immunoglobulin superfamily domains
